# mmu-miR-92a

Organism: Mus musculus
Source: Enrichr library TargetScan microRNA 2017
Set type: predicted targets of a microRNA
Resource: http://www.targetscan.org/

Genes (1752):
Grp, Aatk, Abat, Abcc12, Dcc, Abcd2, Abcf2, Abcg4, Abhd10, Abhd13, Abi3bp, Abitram, Abl2, Ablim1, Acbd3, Acbd4, Acbd5, Ackr3, Acot13, Acrv1, Acsl4, Actbl2, Actn2, Adam10, Adam19,
Adam23, Adamts5, Adamtsl1, Adamtsl3, Adarb2, Adcy3, Add2, Adgra2, Adgrb3, Adk, Adm, Ado, Adrb1, Afdn, Aff4, Agfg2, Aggf1, Agps, Ahcyl1, Aicda, Aida, Ak1, Ak3, Ak4, Akap1,
Akt1, Aldh7a1, Aldob, Alpk3, ALPP, Amd1, Amer1, Angpt2, Angptl2, ANGPTL5, Ankib1, Ankra2, Ankrd13c, Ankrd28, Ankrd34c, Ankrd44, Ankrd46, Ano3, Ano8, Anp32a, Anp32e, Anxa3, Ap1s3, Ap3d1, Ap3m2,
Apaf1, Apbb2, Aph1b, Apln, Appl1, Aqp2, Aqp4, Aqp7, Arb2a, Arf1, Arfgap1, Arhgap29, Arhgap5, Arhgef17, Arid1b, Arl3, Armc1, Armc2, Arpc2, Arpc5, Arpp19, Arrdc3, Arrdc4, Arsa, Asah1,
Asb1, Ascc3, Asph, Astn1, Atg10, Atg13, Atg14, Atosa, Atp11c, Atp1b4, Atp2a2, Atp2b3, Atp5pb, Atp6v1c1, Atp7a, Atp8b1, Atrnl1, Atrx, Atxn1, Atxn1l, Atxn3, Atxn7, Azi2, Azin1, B3galt2,
Bach1, Bad, Bag3, Bahcc1, Baiap2, Bak1, Baz2a, Baz2b, Bcat1, Bcat2, Bcl11a, Bcl11b, Bcl2l11, Bcl9, Bdh2, Bend6, Bend7, Bgn, Bicral, Bivm, Blk, Bloc1s4, Bltp1, Bltp3a, Bmf,
Bmp2k, Bmp3, Bmp7, Bmper, Bmpr1a, Bmpr2, Bnc2, Bnip3l, Brcc3, Brms1l, Bsdc1, Bsn, Btg2, C11ORF24, C11ORF87, C11ORF96, C15ORF52, C15ORF56, C16ORF52, C16ORF70, C18ORF25, C1galt1, C20ORF194, C21ORF91, C22ORF46,
C2cd4a, C3ar1, C3ORF35, C5ORF15, C5ORF24, C5ORF30, C5ORF63, C6ORF201, C6ORF62, C7ORF34, C8ORF34, C8ORF37, C8ORF44-SGK3, C8ORF46, C8ORF76, C9ORF16, Ca8, Cacna1c, Cacna1h, Cacna1i, Cacnb2, Cadm1, Cadm2, Cald1, Calm3,
Caln1, Camk2a, Camk2n1, Camkk1, Camkk2, Camsap1, Cand1, Carnmt1, Cask, Casp9, Casz1, Cat, Cav1, Cav3, Cbfa2t3, Cbln4, Cbx5, Cby3, Ccdc141, Ccdc170, Ccdc186, Ccdc50, Ccdc71l, Ccdc82, Ccer1,
Ccm2l, Ccnc, Ccne2, Ccnjl, Ccnl2, Ccny, Ccser2, Cd200r1, Cd209a, Cd2ap, Cd69, Cdc14a, Cdc14b, Cdc42, Cdc42bpa, Cdca7l, Cdh10, Cdh19, Cdh8, Cdk15, Cdk16, Cdk6, Cdkn1c, Cebpa, Cend1,
Cep350, Cep41, Cep70, Cep85l, Cerk, Cerkl, Cers6, Cfap97, Cfl2, Cgn, Cgnl1, Chd2, Chd9, Chga, Chka, Chl1, Chm, Chmp5, Chmp7, Chrac1, Chrm2, Chst13, Chst14, Chst7, Chsy3,
Cic, Cilk1, Clasp2, Clcn4, Clcn5, Cldn11, Clec16a, Clec1b, Clec3a, Clic5, Clint1, Clip4, Clk3, Clk4, Clmn, Clpx, Cmc2, Cnep1r1, Cnga1, Cnnm4, Cnot2, Cnot4, Cnr1, Cnst, Cntn3,
Cntn4, Cntnap1, Cntnap2, Cog3, Col11a1, Col12a1, Col19a1, Col1a1, Col1a2, Col5a1, Colgalt2, Commd6, Cops2, Corin, Coro2a, Cox10, Cpeb1, Cpeb2, Cpeb3, Cpeb4, Cpne8, Cpsf6, Creb1, Creb3l2, Crebl2,
Crem, Cripto, Crtam, Cry2, Cryga, Csmd1, Csmd3, Cst6, Ct55, Ctnnbip1, Ctnnd1, Ctrl, Ctsc, Ctss, Cttnbp2, Cttnbp2nl, Cul3, Cux1, Cx3cr1, Cxcl13, Cxxc5, Cybb, Cyp1b1, CYP2C18, CYP2D6,
CYP3A4, CYP3A5, CYP3A7, Cyp7a1, Dab2ip, Dag1, Dbt, Dcaf11, Dcaf6, Dcaf7, Dcaf8, Dclk2, Dcp1a, Dcun1d2, Dcx, Dcxr, Ddc, Ddhd1, Ddit4, Ddit4l, Ddx3x, Ddx3y, Ddx46, Dennd1b, Dennd4b,
Dennd5b, Depdc1b, Desi1, Dgcr2, Dgkb, Dgkg, Cit, Dhfr, Dhrs1, Diaph3, Dipk1c, Diras2, Disc1, Dkk2, Dkk3, Dlgap2, Dmd, Dmrtc1a, Dmrtc1b, Dmxl1, Dmxl2, Dnah5, Dnaja4, Dnajb12, Dnajb9,
Dnajc30, Dnajc4, Dnajc5, Dnm1l, Dnm3, Dnmt3a, Dock3, Dock4, Dock5, Dock9, Dok6, Donson, Dpep1, Dpp10, Dpy19l2, Dpy30, Dpyd, Dram1, Dsc2, Dscaml1, Dsg1a, Dsg3, Dsp, Dtx2, Dus2,
Dusp1, Dusp10, Dusp4, Dusp5, Dusp6, Dynlt3, Dyrk2, E2f3, E2f6, Eaf1, Ebag9, Ect2, EDDM3A, Eddm3b, Edem1, Edem3, Eeig1, Efemp1, Efna2, Efna5, Efr3a, Egln3, Egr2, Eif1, Eif4g2,
Elfn2, Elk4, Elmod1, Eloa, Elovl4, Emp2, En2, Enpp4, Entpd7, Entr1, Eomes, Epb41, Epb41l4b, Epb41l5, Epc2, Epg5, Epha5, Epha8, Epm2a, Epn2, Eps8, Erbin, Erc2, Ergic2, Erlin1,
Esrp2, Esrrg, Etfb, Etnk1, Etv1, Evi5, Exd2, Exoc5, Ezh2, F2rl2, Fam110b, Fam135a, Fam13b, Fam20c, Fam220a, Fam222b, Fam53c, Fam76a, Fam76b, Fam81a, Fancb, Far1, Farp1, Fasl, Fastkd3,
Fbn1, Fbn2, Fbxo28, Fbxo33, Fbxo45, Fbxo48, Fbxw2, Fbxw7, Fbxw9, Fcer1a, Fcho2, Fdx2, Ffar4, Fgd6, Fgf12, Fgf5, Fgf9, Flg, Fgfr3, Fgg, Fhdc1, Fhip1b, Fhip2a, Fhl2, Fhl3,
Filip1, Fkbp1a, Fli1, Flt1, Flvcr1, Flvcr2, Fmn2, Fmo2, Fmr1, Fnbp4, Fndc3b, Fnip1, Fosl2, Foxd4, FOXD4L1, FOXD4L3, FOXD4L6, Foxg1, Foxi1, Foxn2, Foxn3, Foxp2, Frem2, Frs2, Fry,
Fryl, Fstl1, Fthl17e, Fuca1, Fundc1, Fundc2, Fxr1, Fyco1, Fzd10, Fzd7, G3bp2, Gabra6, Gabrb2, GAGE1, Galc, Galnt10, Galnt14, Galnt16, Galnt4, Galp, Gan, Gap43, Gask1b, Gata2, Gata6,
Gatad2b, Gatc, Gca, Gcdh, Gclc, Gclm, Gcm2, Gcnt2, Gdap2, Gdf11, Gdnf, Gemin8, Gfpt1, Gfpt2, Ghitm, Gid4, Git2, Gk5, Glb1l2, Glcci1, Glce, Glra1, Glrb, Glyr1, Gna12,
Gna13, Gna14, Gnl3l, Gnpda2, Golga1, Golga3, Golga4, Golga7, Golga7b, Golt1b, Gosr2, Gpatch8, Gpbp1l1, Gpc6, Gpihbp1, Gpm6a, Gpr12, Gpr137c, Gpr158, Gpr173, Gpr180, Gpr26, Gpr85, Gpr88, Gprc5a,
Gprin3, Gps1, Gpx6, Gramd1b, Gramd2b, Grem2, Grhl1, Grhl2, Gria1, Gria3, Gria4, Grin2a, Grip2, Grk5, Grm2, Grm7, Gsta3, Gsta5, Gtpbp4, Gucy1a1, Gxylt1, H2aj, H3f3b, Hace1, Hand1,
Hand2, Has2, Has3, Hcn2, Heca, Hectd2, Hecw1, Hemk1, Herc2, Herpud2, Hey2, Hhip, Hif1a, Hilpda, Hint3, Hipk3, Hivep1, Hmbox1, Hmga2, Hmgn5, Hmox1, Hnf1b, Hnf4g, Hnmt, Hnrnpa0,
Hnrnpa1, Hnrnpa3, Hnrnpu, Hook1, Hoxa3, Hoxa9, Hoxb8, Hoxc11, Hoxc4, Hoxc8, Hoxd10, Hoxd8, Hps6, Hrh4, Hspa12a, HSPA6, Htr1f, Hycc1, Hycc2, Ibsp, Ibtk, Ifna6, Ifne, Ift57, Igdcc4,
Igf1r, Igfbp5, Ikzf1, Ikzf2, Ikzf4, Il17a, Il17rd, Il19, Il1rap, Il2rb, Ildr1, Impa2, Ing2, Ing5, Insig1, Insl5, Insr, Insyn2a, Ints6l, Ipp, Iqgap2, Iqsec2, Irak4, Irf2bp2, Irf4,
Irgq, Irs2, Isca1, Isg15, Itga5, Itga6, Itgav, Itgax, Itgb1, Itgb3, Itgb8, Itpr1, Itpr2, Itprid2, Itpripl2, Jade1, Jade2, Jakmip1, Jarid2, Jmy, Josd1, Jrkl, Jun, Kalrn, Kansl1l,
Kansl3, Kat2b, Kbtbd11, Kbtbd3, Kbtbd7, Kcna1, Kcnc4, Kcnd2, Kcnh2, Kcnj16, Kcnj3, Kcnk10, KCNK17, Kcnk3, Kcnma1, Kcnn3, Kctd18, Kctd21, Kctd4, Kctd8, Kdelr2, KIAA0040, KIAA0408, KIAA0754, KIAA1211,
KIAA1755, Kidins220, Kif14, Kif20b, Kif3a, Kif3b, Kif5b, Kif6, Kiss1, Kitl, Klf11, Klf12, Klf15, Klf2, Klf3, Klf4, Klf6, Klf8, Klhdc10, Klhl14, Klhl15, Klhl18, Klhl24, Klhl29, Klhl3,
Klhl31, Klhl42, KLLN, Kmo, Kmt2e, Kmt5b, Kntc1, Kpna4, Krcc1, Kremen1, Krt1, Krt72, Krt83, Krtap5-4, Ksr2, Ky, Lair1, Lamp2, Lats2, Lbr, Lbx1, Lca5, Lcor, Ldah, Ldb3,
Ldha, Ldlrad4, Ldoc1, Leprot, Letmd1, Lgalsl, Lhfpl2, Lhfpl3, Lifr, Limch1, Limd1, Lin28a, Lin28b, Lin54, Liph, Lmbr1l, Lmo2, Lnx1, Lnx2, Lonrf3, Lox, LPA, Lpgat1, Lpin1, Lpp,
Lratd1, Lrch1, Lrch2, Lrif1, Lrrc20, Lrrc4, Lrrc57, Lrrc8b, Lrrc8d, Lrrk2, Lrrn1, Lrtm2, Luc7l3, Lurap1l, Luzp1, Luzp2, Lyrm2, Lyst, Macf1, Mafk, Maged1, Magt1, Mamdc2, Man2a1, Man2c1,
Map1b, Map2, Map2k4, Map4k5, Map7d3, Mapk1ip1l, Marchf1, Marchf3, Marf1, Mark1, Mast4, Mblac2, Mboat2, Mcl1, Mctp2, Mcts1, Mcu, Mdfic, Mdm4, Med13, Med15, Med19, Med29, Mef2d, Megf10,
Megf9, Mfap5, Mff, Mfhas1, Mfsd6, Mgll, Mia3, Mier1, Mier3, Cblif, Mims2, Mis18a, Mitf, Mkln1, Mknk2, Mlec, Mllt3, Mmachc, Mmd, Mmgt1, Mmp16, Mms22l, Moap1, Mocs2, Morc3,
Mpp7, Mpzl2, Mr1, Mras, Mreg, Mrfap1, Mrpl30, Mrpl33, Mrpl43, Mrpl58, Ms4a12, MSANTD3-TMEFF1, Mta3, Mtap, Mtcl3, Mtdh, Mtf1, Mtf2, Mthfr, Mtm1, Mtmr7, Mtpap, Mtpn, Muc5b, Mxd1,
Mycbp2, Myf5, Myh15, Myh3, Myh9, Mylip, Myo10, Myo1b, Myo1e, Myo5a, Myo5b, Myo7b, Myot, Myt1l, N4bp2, Naa11, Naa15, Naa50, Nacc2, Naif1, Nanos1, Napa, Nav3, Nck2, Nckap5,
Ncoa1, Ncoa3, Ncr1, Ncstn, Ndp, Ndufa5, Nebl, Necap1, Nedd4l, Nefh, Nefl, Nefm, Negr1, Nek1, Neto1, Neto2, Neurl1b, Neurod1, Nexmif, Nfasc, Nfat5, Nfatc2ip, Nfatc4, Nfe2l1, Nfia,
Nfib, Nfix, Nfyc, Nherf2, Nhlh2, Ninl, Nipbl, Nipsnap2, Nkain2, Nkiras1, Nkrf, Nkx2-3, Nkx2-4, Nle1, Nlgn1, Nlk, Nmt2, Nomo1, NOMO2, NOMO3, Notch1, Nova1, Nox4, Npas3, Npc1,
Npnt, Nptn, Nptx1, Nqo1, Nr1d2, Nr4a3, Nrip1, Nsf, Nsmaf, Nsmf, Nsun7, Nthl1, Ntrk3, Nucks1, Nudcd3, Nudt9, Nuf2, Nufip2, Nup85, Nwd1, Nwd2, Nxn, Nxpe3, Nxph2, Nxph3,
Oaz3, Ogdh, Ola1, Onecut2, Opa1, Opcml, Oprk1, Or13a1, Or9q1, Osbpl2, Osbpl5, Osbpl8, Osbpl9, Oser1, Otud3, Otud4, Otud7b, Otulin, Oxgr1, Oxsr1, P2ry13, P3h3, Padi4, Pafah1b1, Paip1,
Pakap, Pals1, Pank3, Panx3, Papola, Papolb, Pard3, Parp11, Parp3, Parp8, Parva, Pax3, Pax9, Paxbp1, Pcdh10, Pcdh11x, PCDH11Y, Pcdh19, Pcdh7, Pcdh9, Pcdha9, Pcgf3, Pcgf5, Pclo, Pcmtd1,
Pcnp, Pcolce2, Pcsk2, Pcsk5, Pcyt1b, Pdap1, Pdcl, Pde10a, Pde11a, Pde4d, Pdgfd, Pdk3, Pdlim5, Pds5a, Pds5b, Pdxk, Pdzd2, Peak1, Peli3, Pepd, Per2, Pex2, Pex3, Pfkfb2, Pfkfb4,
Pgam1, Pgm2l1, Pgr, Phc3, Phf3, Phldb2, Phlpp2, Phtf2, Pibf1, Piga, Pik3ap1, Pik3r2, Pik3r3, Pikfyve, Pip4k2c, Pip5k1a, Pip5k1c, Pitpna, Pitpnc1, Pitpnm2, Pkdcc, Pkhd1, Pklr, Pkm, Pknox1,
Pla2g15, Plcl1, Plekha1, Plekha6, Plekhf2, Plekhm1, Plekhm3, Ccn3, Plxna4, Pmepa1, Pmp2, POC1B-GALNT4, Pof1b, Polr3h, Pom121l12, Popdc2, Postn, Pou5f2, Ppargc1a, Ppargc1b, Ppcs, Ppic, Ppif, Ppip5k2, Ppm1e,
Ppm1h, Ppp1r12a, Ppp1r12c, Ppp1r16b, Ppp1r17, Ppp1r37, Ppp1r3a, Ppp1r3b, Ppp1r9a, Ppp6c, Prc1, Prdm13, Prdm16, Prdx5, Prelid2, Prep, Prkaa1, Prkaa2, Prkab2, Prkacb, Prkag2, Prkar1a, Prkar1b, Prkar2b, Prkce,
Prl, Prlr, Prmt9, Prnd, Pros1, Prr18, Prr27, Prrc2b, Prrx1, Psd2, Psd3, Psd4, Ptafr, Ptar1, Pten, Pter, Ptgdr2, Ptger4, Ptgs2, Ptk2, Ptp4a1, Ptpdc1, Ptpmt1, Ptpn14, Ptpn21,
Ptprd, Ptpre, Ptprj, Ptprk, Ptpro, Pus7, Pwwp2a, Tns1, Qki, Qser1, Rab11fip2, Rab14, Rab18, Rab23, Rab39b, Rab3b, Rab3gap2, Rab3ip, Rab8b, Rab9b, Rabggtb, Rad21, Ralgps1, Ranbp17, Ranbp9,
Rap1a, Rap1b, Rap2c, Rapgef6, Rasd1, Rassf2, Rassf3, Rassf8, Rbbp6, Rbfox2, Rbl2, Rbm14, Rbm15b, Rbm27, Rbm4, Rbm41, Rbm47, Rbpms2, Rc3h1, Rcor1, Rcor3, Reln, Relt, Rere, Rest,
Rev3l, Rfx1, Rfx6, Rfx7, Rgs17, Rgs3, Rgs7bp, Rhbdl3, Rhpn2, Ric1, Ric3, Ric8b, Rictor, Rigi, Rilp, Rimbp2, Rims2, Rin2, Riok3, Cck, Rlim, Rmdn2, RNASE7, Rnaseh2b, Rnasel,
Rnf103, Rnf141, Zfp36, Rnf144b, Rnf152, Rnf157, Rnf180, Rnf38, Rnf39, Rnf4, Rnf44, Robo1, Robo2, Romo1, Rora, Rpap1, Rpl13, Rpl15, Rpl37a, Rprd2, Rps6ka4, Rps6ka6, Rps6kb1, Rrbp1, Rrm2b, Rsbn1,
Rtkn2, Rtl5, Rufy1, Runx1t1, Ryr3, S1pr1, Samd13, Samd4, Samtor, Sar1b, Satb2, Sbk1, Sbno1, Scaf11, Scaf8, Scai, Scamp1, Scara5, Scgb1a1, Scml2, Scn2b, Scn3a, Scn3b, Scube3, Sdc1,
Sdc2, Sdc3, Sdk1, Sec14l2, Sec23ip, Sec24a, Sec24c, Sec31b, Sec63, Sel1l3, Sele, Selenot, Sema3a, Sema3d, Senp7, Sepsecs, Septin6, Serinc5, Serpinb6a, Serpinf1, Sertad2, Sertad3, Sesn3, Sestd1, Setd1b,
Setd5, Setd6, Setd7, Sez6l, Aig1, Sfmbt2, Sfta3, Sfxn2, Sfxn5, Sgcd, Sgcg, Sgk1, Sgk3, Sgms2, Sgpp1, Sgpp2, Sh2d4a, Sh3bgrl2, Sh3pxd2a, Sh3tc2, Shank2, Shisal1, Shroom4, Siglec1, Sik1, Sim2,
Sirt5, Ski, Skil, Slc10a7, Slc12a2, Slc12a5, Slc13a1, Slc16a1, Slc16a12, Slc16a9, Slc17a4, Slc17a6, Slc1a1, Slc1a5, Slc24a2, Slc24a3, Slc25a15, Slc25a21, Slc25a31, Slc25a32, Slc25a36, Slc26a7, Slc28a3, Slc30a8, Slc31a2,
Slc32a1, Slc35a2, Slc35b3, Slc35d3, Slc35f2, Slc35g1, Slc38a1, Slc38a2, Slc41a1, Slc44a1, Slc45a3, Slc47a1, Slc4a4, Slc4a7, Slc50a1, Slc6a1, Slc7a6, Slc9a1, Slco1c1, Slco2b1, Slco3a1, Slitrk4, Slitrk5, Slx4, Smad5,
Smad6, Smad7, Smad9, Smarca5, Smim15, Smpdl3a, Smurf1, Snai1, Snap91, Snapc1, Snn, Snph, Snrk, Snx10, Snx13, Snx18, Snx2, Snx25, Snx30, Soat1, Sobp, Socs5, Socs6, Sorcs1, Sorl1,
Sort1, Sowaha, Sox11, Sox4, Sox9, Sp1, Sp3, Spag17, Spast, Spata18, Spata6, Spata6l, Sphk2, Spr, Sprr2g, Spryd4, Sptb, Sptbn4, Sptssb, Srgap3, Srpk2, Srpra, Srsf12, Srsf6, Ssbp3,
Ssx2ip, St13, St6gal2, Stag2, Stam, Stard13, Stim1, Stk10, Stk16, Stk3, Stk39, Strn, Strn3, Stx17, Stxbp6, Styx, Sufu, Sult1e1, Sun1, Supt7l, Svip, Svopl, Syde2, Syn2, Syncrip,
Syndig1, Synj1, Sypl1, Syt11, Syt2, Tacc2, Tada2b, Taf15, Taf5, Tafa1, Tagap, Taok1, Tardbp, Tars3, Tas1r1, Tbc1d12, Tbc1d19, Tbc1d8b, Tbl1xr1, Tbx3, Tcaim, Tcap, Tcf21, Tcf4, Tcfl5,
Tcp1, Tcta, Tead1, Tecpr1, Tecpr2, Tef, Tenm1, Tent4a, Tent4b, Tent5c, Tet1, Tet2, Tfap2a, Tfcp2, Tfcp2l1, Tfdp2, Tfec, Tgfbr2, Tgfbr3, Tgif1, Tgm3, Them4, Thsd4, Tia1, Timcc,
Timm29, Timp2, Tlr4, Tlr7, Tlr8, Tma7, Tmcc1, Tmeff1, Tmem127, Tmem182, Tmem184b, Tmem215, Tmem229a, Tmem245, Tmem263, Tmem43, Tmem50b, Tmem87a, Tmod3, TMSB15B, Tmx3, Tnf, Tnfsf4, Tnks, Tnpo1,
Tnrc6b, Tnrc6c, Tob1, Tob2, Top1, Tor1aip2, TP63, Tpcn1, Tppp, Tpr, Traf3, Trafd1, Trak2, Tram2, Trappc11, Trappc13, Trdmt1, Trdn, Trhde, Trib1, Trim23, Trim25, Trim35, Trim36, Trim66,
Trio, Trip11, Trmt9b, Trps1, Tsc1, Tshb, Tshz2, Tspan17, Tspyl4, Tssk6, Ttc14, Ttc28, Ttc9, Ttpal, Ttyh2, Tubg2, Tulp4, Twf1, Twist1, Tyw5, Ubald2, Ubash3b, Ube2g1, Ube2w, Ube2z,
Ubxn7, Ugp2, Uhrf1, Ulk1, Unc5c, Unc79, Upf2, Urb1, Usf2, Usf3, Usp14, Usp28, Usp30, Usp44, Usp9x, Vamp2, Vangl1, Vapa, Vars1, Vash2, Vasn, Vav3, Vezf1, Vipr2, Vps13c,
Vps26c, Vps37c, Vps45, Vps54, Vti1a, Vwa5b2, Wasf2, Wasl, Wdfy3, Wdr76, Wdsub1, Wnk3, Wnt5a, Wrnip1, Wwc1, Wwp2, Xiap, Xpnpep3, Xrn1, Xylt1, Xylt2, Yipf4, Ypel2, Zbtb10, Zbtb14,
Zbtb18, Zbtb34, Zbtb40, Zbtb46, Zbtb47, Zc3h12b, Zc3h6, Zc3hav1, Zcchc2, Zcchc7, Zdhhc15, Zdhhc21, Zdhhc3, Zdhhc5, Zeb2, Zfc3h1, Zfhx3, Zfhx4, Zfp112, Zfp148, Zfp28, Zfp280d, Zfp287, Zfp385b, Zfp445,
Zfp512b, Zfp521, Zfp532, Zfp652, Zfp654, Zfp711, Zfp770, Zfp804a, Zfp91, Zfpm2, Zfr, Zfyve21, Zik1, Zmat3, Zmiz2, Zmynd11, ZNF248, ZNF384, ZNF397, ZNF469, ZNF780B, ZNF781, Znrf2, Zpld1, Zxdb
